# GABA-A receptor activity (GO:0004890)

Organism: Mus musculus
Source: miEAA, GO Annotations indirect mature

microRNAs (44):
mmu-let-7b-5p, mmu-miR-129-5p, mmu-miR-136-5p, mmu-miR-149-5p, mmu-miR-15a-5p, mmu-miR-17-5p, mmu-miR-181a-5p, mmu-miR-182-5p, mmu-miR-1b-5p, mmu-miR-223-3p, mmu-miR-24-3p, mmu-miR-26a-5p, mmu-miR-297a-5p, mmu-miR-297b-3p, mmu-miR-297b-5p, mmu-miR-297c-5p, mmu-miR-30e-5p, mmu-miR-3103-3p, mmu-miR-324-3p, mmu-miR-340-5p, mmu-miR-34b-5p, mmu-miR-376c-3p, mmu-miR-425-5p, mmu-miR-466a-3p, mmu-miR-466b-3p,
mmu-miR-466c-3p, mmu-miR-466d-3p, mmu-miR-466e-3p, mmu-miR-466m-3p, mmu-miR-466n-3p, mmu-miR-466o-3p, mmu-miR-466p-3p, mmu-miR-467g, mmu-miR-5101, mmu-miR-5112, mmu-miR-539-5p, mmu-miR-541-5p, mmu-miR-669f-3p, mmu-miR-669m-3p, mmu-miR-686, mmu-miR-706, mmu-miR-758-3p, mmu-miR-9-5p, mmu-miR-96-5p
